Phenotype: endogenous synaptic event frequency reduced
Species: Caenorhabditis elegans
Database: WormBase phenotype annotations
Description: The rate (frequency) of currents elicited by fusion of a single endogenous vesicle of transmitter in the absence of presynaptic action potentials is decreased compared to control. Changes in frequency are indicative of presynaptic modifications.
Identifier: WBPhenotype:0001319
Parent terms: is a endogenous synaptic events variant

Genes whose perturbation gives this phenotype (9):
- dbl-1 (Protein dbl-1): (allele) WBPaper00031872
- npr-1 (Neuropeptide receptor npr-1): (allele) WBPaper00031872
- rab-3 (Ras-related protein Rab-3): (allele) WBPaper00027711
- sek-1 (Dual specificity mitogen-activated protein kinase kinase sek-1): (allele) WBPaper00031872
- syd-2 (Liprin-alpha): (allele) WBPaper00038253
- syd-9 (Zinc finger protein syd-9): (allele) WBPaper00027711
- unc-43 (Calcium/calmodulin-dependent protein kinase II association-domain domain-containing protein;Calcium/calmodulin-dependent protein kinase type II): (allele) WBPaper00031872
- unc-55 (Nuclear hormone receptor unc-55): (allele) WBPaper00040787
- unc-77 (Sodium leak channel NALCN): (allele) WBPaper00031592
